Relations of Homo sapiens IGSF10 in MSigDB transcription factor motif sets, through Pathway Commons

IGSF10 has its expression controlled by ZEB1.